GO term: retinoic acid binding
Species: Bos taurus
Database: Gene Ontology annotations
Description: Binding to retinoic acid, 3,7-dimethyl-9-(2,6,-trimethyl-1-cyclohexen-1-yl)-2,4,6,8-nonatetraenoic acid.
Identifier: GO:0001972
Parent terms: is a retinoid binding; is a monocarboxylic acid binding
Aspect: molecular function
Evidence codes: IBA biological aspect of ancestor; IDA direct assay; IEA electronic annotation; ISS sequence or structural similarity

Genes annotated directly (5):
- CRABP1 (cellular retinoic acid binding protein 1): enables, IDA PMID:15907702; IBA
- CRABP2 (cellular retinoic acid binding protein 2): enables, IEA; IBA
- CYP27C1 (cytochrome P450 family 27 subfamily C member 1): enables, IBA
- NR2F2 (nuclear receptor subfamily 2 group F member 2): enables, ISS; IBA
- SERPINA5 (serpin family A member 5): enables, ISS

Genes annotated directly: enables, IEA (6):
- CYP26A1 (cytochrome P450 family 26 subfamily A member 1)
- CYP2W1 (cytochrome P450 family 2 subfamily W member 1)
- RXRA (retinoid X receptor alpha)
- FABP5 (fatty acid binding protein 5)
- CYP26B1 (cytochrome P450 family 26 subfamily B member 1)
- CYP26C1 (cytochrome P450 family 26 subfamily C member 1)
